Gene list: cell division
Species: Homo sapiens
Database: Harmonizome dataset GO Biological Process Annotations 2015
Description: The process resulting in division and partitioning of components of a cell to form more cells; may or may not be accompanied by the physical separation of a cell into distinct, individually membrane-bounded daughter cells. (Gene Ontology, GO_0051301)
Link: http://amigo.geneontology.org/amigo/term/GO:0051301
Set type: biological process

Genes (354):
AATF ACTR2 ACTR3 ACTR8 ANAPC1 ANAPC10 ANAPC11 ANAPC13 ANAPC15 ANAPC16 ANAPC2 ANAPC4 ANAPC5 ANAPC7 ANKLE2 ANXA11 ARF6 ARHGEF2 ARL8A ARL8B ARPP19 ASPM AURKA BCAR1 BIRC5
BIRC6 BOD1 BOD1L2 BORA BRSK2 BUB1 BUB1B BUB3 CABLES1 CABLES2 CCDC124 CCNA1 CCNA2 CCNB1 CCNB2 CCNB3 CCND1 CCND2 CCND3 CCNE1 CCNE2 CCNF CCNG1 CCNG2 CCNK
CCNO CCNT1 CCNT2 CCNY CD2AP CDC123 CDC14A CDC16 CDC20 CDC23 CDC25A CDC25B CDC25C CDC26 CDC6 CDC7 CDCA2 CDCA3 CDCA5 CDCA8 CDK1 CDK14 CDK2 CDK20 CDK3
CDK4 CDK5 CDK6 CDK7 CENPC CENPE CENPF CENPT CENPV CENPW CEP164 CEP63 CETN1 CETN2 CETN3 CHEK2 CHFR CHMP1A CHMP1B CIB1 CINP CKAP5 CKS1B CKS2 CLASP1
CLASP2 CNTRL CPAP CSNK1A1 CTDP1 CUL3 CUZD1 DCLRE1A DCT DICER1 DIS3L2 DIXDC1 DPPA3 DSN1 DYNC1LI1 DYNLT1 DYNLT3 E4F1 ENSA ENTR1 ERCC2 ERCC6L ETV5 EVI5 FBXL7
FBXO5 FGFR1 FGFR2 FIGN FSD1 FZD7 FZR1 GNAI1 GNAI2 GNAI3 HAUS1 HAUS2 HAUS3 HAUS4 HAUS5 HAUS6 HAUS7 HAUS8 HELLS HEPACAM2 HMGA2 HOXB4 ING2 INO80 INTS13
IST1 ITGB3BP KATNA1 KATNB1 KIF11 KIF18B KIF20B KIF2A KIF2B KIF2C KIFC1 KIT KLHL21 KLHL22 KLHL42 KMT5A KNL1 KNSTRN KNTC1 LATS1 LATS2 LEF1 LIG1 LIG3 LIG4
LLGL2 LMLN LRRCC1 MAD1L1 MAD2L1 MAD2L2 MAEA MAP10 MAP4 MAPRE1 MAPRE2 MAPRE3 MASTL MAU2 MCMBP MIS12 MIS18A MIS18BP1 MISP MPLKIP NANOG NCAPD2 NCAPD3 NCAPG NCAPG2
NCAPH NDC80 NDE1 NEDD1 NEDD9 NEK1 NEK2 NEK3 NEK4 NEK9 NOTCH1 NSL1 NSMCE2 NSUN2 NUDC NUF2 NUMA1 NUMB NUMBL NUP37 NUP43 OIP5 PAFAH1B1 PARD3 PARD3B
PARD6A PARD6B PARD6G PDS5A PDS5B PELO PHF13 PIK3CB PIMREG PKN2 PLK5 POGZ POU3F2 POU3F3 PPP1CA PPP1CB PPP1CC PPP1R1C PPP2R2D PRKCE PRPF40A PSRC1 PTTG1 RAD21 RAN
RB1 RBBP8 RCC1 RCC2 RECQL5 REEP3 REEP4 RGS14 RNF8 RPS3 RUVBL1 SACK1D SAMD9L SEH1L SENP5 SEPTIN1 SEPTIN10 SEPTIN11 SEPTIN12 SEPTIN14 SEPTIN2 SEPTIN3 SEPTIN4 SEPTIN9 SETDB2
SGO1 SGO2 SIRT2 SKA1 SKA2 SKA3 SMC1A SMC2 SMC3 SMC4 SMC5 SPAG5 SPART SPC24 SPC25 SPDL1 SPECC1L SPICE1 SPOUT1 STAG1 STAG2 STRA13 SYCE1 SYCE2 SYCE3
SYCP1 SYCP2 SYCP3 TACC1 TENT4A TENT4B TERF1 TEX14 TGFB2 THOC5 TIAL1 TIMELESS TIPIN TNKS TOP1 TOP2A TP63 TPR TPX2 TRIOBP TSG101 TTC28 TUBA1A TUBA1B TUBA1C
TUBB TXNL4A UBE2C UBE2I UBE2S USP16 USP37 USP39 USP44 USP9X VANGL2 VPS4A VRK1 WAPL WASL WEE1 WNT7A WWTR1 ZBTB16 ZC3HC1 ZFP36L2 ZFYVE19 ZNF16 ZNF207 ZNF830
ZNRD2 ZW10 ZWILCH ZWINT
